# MP:0003850 abnormal thymocyte activation

Organism: Mus musculus
Source: Enrichr library MGI Mammalian Phenotype 2017
Set type: genes associated with a phenotype

Genes (18):
- Lck (lck proto-oncogene, Src family tyrosine kinase)
- Zap70 (zeta-chain (TCR) associated protein kinase)
- Lcp2 (lymphocyte cytosolic protein 2)
- Ikzf1 (IKAROS family zinc finger 1)
- Ptprc (protein tyrosine phosphatase receptor type C)
- Ptpn22 (protein tyrosine phosphatase, non-receptor type 22 (lymphoid))
- Il2 (interleukin 2)
- Dtx1 (deltex 1, E3 ubiquitin ligase)
- Cd247 (CD247 antigen)
- Coro1a (coronin, actin binding protein 1A)
- Il21r (interleukin 21 receptor)
- Cdk6 (cyclin dependent kinase 6)
- Lat (linker for activation of T cells)
- Was (Wiskott-Aldrich syndrome)
- Il2rg (interleukin 2 receptor, gamma chain)
- Il6st (interleukin 6 signal transducer)
- Orai1 (ORAI calcium release-activated calcium modulator 1)
- Itpkb (inositol 1,4,5-trisphosphate 3-kinase B)
